Organism: Caenorhabditis elegans
Source: WormBase anatomy annotations

Genes expressed here (3):
- cye-1 (G1/S-specific cyclin-E): WBPaper00005708
- dig-1 (Mesocentin): WBPaper00028377
- egl-15 (Myoblast growth factor receptor egl-15;receptor protein-tyrosine kinase): WBPaper00024207

Structure: SM3R
male-specific sex myoblast, third, right, of pedigree M.vrpaa.
Identifier: WBbt:0007818
Parent terms: is a male sex myoblast
